Organism: Homo sapiens
Source: ChEA3 tissue library, skin
Content: genes co-expressed with the factor in samples of this tissue

Co-expressed genes (300):
GALR1, SLC14A2, OLA1P3, CTD-2554C21.2, PTGR2, ANKRD10, SERPINA10, TVP23A, FRRS1L, HCAR1, IYD, C4BPB, RP11-307A17.2, F2RL3, A1BG, TOGARAM2, CDKL5, CTCFL, ZNF382, NIBAN3, C5AR2, SPIB, ZNF891, SSTR2, PDE6A,
MCF2L2, ZBTB8B, RP6-186E3.1, KCNA7, RP11-74M13.4, ARSG, MKRN9P, CCDC30, HAMP, ZNF506, RP5-1000K24.2, CFAP97D1, FCAR, PPP5D1P, ABCC6, PKD1L2, AP4S1, LILRA2, CFL1P1, RP11-229P13.2, NUGGC, KLB, LY9, EFCAB3, CABP4,
ZNF774, RP11-169L17.3, NLRP12, HELB, PLEKHD1, ZNF665, CATSPERG, ACSM2B, RDH16, SAG, MEFV, TPTE2P2, SCN3B, KIR3DX1, KIAA2012, PTCHD1, C2orf81, CCDC198, AC016712.1, CFAP92, NPFFR1, ZNF713, C12orf76, TMC2, TRIM73,
ZNF556, UBE2FP2, CCDC90B, TCF23, FBXO24, NCMAP, YWHAQP5, SVOP, ACBD7, RPS6KL1, FAM227A, PPIP5K2, CTD-2311M21.2, AC156455.2, WDR31, KIF6, TMEM78, CYP3A43, GLIPR1L2, TMEM236, AP006285.1, AP006285.2, RP11-153M7.3, ZNF225, SPATA6L,
TMEM213, LHFPL5, NPAP1, ZNF736P10Y, N4BP2L2, STRC, MYT1L, FAM47E, LINC02898, MRPS17P1, ST8SIA5, AC110926.4, ZNF557, EFCAB12, SIGLEC8, EYS, ZNF793, WHAMMP3, FNIP1, PSPN, KCNB1, ABHD1, SCIMP, KLRD1, AP3B2,
SLC11A1, BCL2L15, SLC24A2, LRRD1, SLC36A2, TEX35, NOX5, KLRK1, AC063976.7, ANKLE1, XKR9, CHST6, PDZD7, ZNF674, CA5A, SLC26A8, ACSM2A, KCNK3, RP11-44F14.1, LRRC74B, CEACAM22P, SCAND2P, CRX, EML6, MAPT,
FCRL2, CRTAM, OPRD1, ZNF169, PTEN, CYP1A2, CHRNA7, TLR10, RP11-484L7.2, ATP1A4, CRYBB2P1, SLC28A2, SLC52A1, RP1L1, SLC2A5, GOLGA6L22, RP11-777F6.3, SLA2, SEPTIN14, CLNK, TMEM116, RP11-568K15.2, ADGRD2, SULT2A1, PCDHA4,
CIROZ, ZNF844, STMND1, CDC20B, ZNF19, RNF125, ZBP1, SLC60A2, TVP23C, ZNF383, TSLIG3C, SLAMF6, RP11-566K19.12, TFPI, CATIP, MED15P9, TAFA1, ZNF347, AC073065.3, ZBTB25, SEC22B, C12orf60, RP11-466F5.6, CACNG8, DACT3,
RP11-290I21.2, ACOT11, OTUD6A, ZNF8, MGAT4C, CTD-2521M24.4, SMIM31, ZNF385C, GADL1, IL12RB1, CATSPERB, ZKSCAN3, ZNF835, GCSAML, SHISAL2A, RP11-286N22.8, ZNF660, TLCD2, MSANTD1, C2orf92, ZC3H12D, RP11-58E21.1, AGBL4, OTOA, PDCD6IPP2,
TMEM266, SLC35E3, CNEP1R1, OR51E2, MOBP, USHBP1, SLC30A2, RP11-402K9.1, RHBG, CAGE1, RP11-153I24.5, PCDHGA8, SLC5A5, MYCBPAP, SPATA31C1, PDE4C, RPS6KA5, ADGRG2, MORN3, CSNK1A1, FAM221A, ZNF154, SLC1A6, CFAP74, LRCH3,
WHAMMP2, ZNF442, ACOXL, DGKB, PGA3, AK9, PCDHA9, TTC16, XKR5, CTC-543D15.1, PATE4, POU5F1B, GFI1B, CTRC, ADH4, AMN1, FFAR4, FAM153CP, LCN15, MBD5, SMAD2, PRR19, ABRAXAS1, USP8, ONECUT3,
RP11-586D19.1, RP11-809N15.3, SEPTIN7P2, RGPD5, KCTD19, HINFP, TCAF2, Z97634.3, ADAM29, RP11-551L14.4, ZNF471, DLEU1, LINC03042, RND3, CTC-281F24.3, SLC22A25, HTRA4, UNC13C, HYAL4, RSPH10B2, IZUMO1, L2HGDH, SLC27A5, SMIM8, MDM4

Transcription factor: ZNF429 (zinc finger protein 429)
